dendritic cell migration
Homo sapiens, miEAA, miRPathDB GO Biological process mature

microRNAs (2):
- hsa-miR-126-3p
- hsa-miR-22-3p
